Inh L5-6 Pvalb Sst Crhr2 (id:327)
Homo sapiens, Enrichr library HuBMAP ASCT plus B augmented w RNAseq Coexpression

Set type: marker genes of a cell type
Resource: https://hubmapconsortium.github.io/ccf-asct-reporter/

Genes (98):
- TSPAN8 (tetraspanin 8)
- ADH1C (alcohol dehydrogenase 1C (class I), gamma polypeptide)
- SLC26A3 (solute carrier family 26 member 3)
- SELP (selectin P)
- ST6GALNAC1 (ST6 N-acetylgalactosaminide alpha-2,6-sialyltransferase 1)
- PLEKHA1 (pleckstrin homology domain containing A1)
- GPRIN3 (GPRIN family member 3)
- TGFBR3 (transforming growth factor beta receptor 3)
- C1QB (complement C1q B chain)
- CCL21 (C-C motif chemokine ligand 21)
- SYNE2 (spectrin repeat containing nuclear envelope protein 2)
- DPT (dermatopontin)
- FRZB (frizzled related protein)
- CXCL14 (C-X-C motif chemokine ligand 14)
- MAF (MAF bZIP transcription factor)
- SH3YL1 (SH3 and SYLF domain containing 1)
- FAAH2 (fatty acid amide hydrolase 2)
- RAMP3 (receptor activity modifying protein 3)
- GIPC2 (GIPC PDZ domain containing family member 2)
- TSHZ2 (teashirt zinc finger homeobox 2)
- TC2N (tandem C2 domains, nuclear)
- EDN3 (endothelin 3)
- DHRS3 (dehydrogenase/reductase 3)
- DOCK9 (dedicator of cytokinesis 9)
- CYP2C18 (cytochrome P450 family 2 subfamily C member 18)
- PROM1 (prominin 1)
- ADH1B (alcohol dehydrogenase 1B (class I), beta polypeptide)
- KIT (KIT proto-oncogene, receptor tyrosine kinase)
- AVPR1A (arginine vasopressin receptor 1A)
- HPGDS (hematopoietic prostaglandin D synthase)
- TMEM176B (transmembrane protein 176B)
- ACE2 (angiotensin converting enzyme 2)
- SGK2 (serum/glucocorticoid regulated kinase 2)
- AFAP1L2 (actin filament associated protein 1 like 2)
- NR3C2 (nuclear receptor subfamily 3 group C member 2)
- ITM2A (integral membrane protein 2A)
- PATJ (PATJ crumbs cell polarity complex component)
- SLC4A4 (solute carrier family 4 member 4)
- EDAR (ectodysplasin A receptor)
- CDC50B (cell division cycle 50 P4-ATPase accessory subunit B)
- CILP (cartilage intermediate layer protein)
- REG4 (regenerating family member 4)
- EIF4E3 (eukaryotic translation initiation factor 4E family member 3)
- RARRES2 (retinoic acid receptor responder 2)
- RNF186 (ring finger protein 186)
- ABCB1 (ATP binding cassette subfamily B member 1)
- EGFL6 (EGF like domain multiple 6)
- FOXO1 (forkhead box O1)
- TMEM176A (transmembrane protein 176A)
- ABLIM1 (actin binding LIM protein 1)
- PLVAP (plasmalemma vesicle associated protein)
- MRC1 (mannose receptor C-type 1)
- METTL24 (methyltransferase like 24)
- AQP1 (aquaporin 1 (Colton blood group))
- ITM2B (integral membrane protein 2B)
- CPA3 (carboxypeptidase A3)
- FMOD (fibromodulin)
- SOSTDC1 (sclerostin domain containing 1)
- CFTR (CF transmembrane conductance regulator)
- FCGBP (Fc gamma binding protein)
- GCNT4 (glucosaminyl (N-acetyl) transferase 4)
- SLC40A1 (solute carrier family 40 member 1)
- RORA (RAR related orphan receptor A)
- APLNR (apelin receptor)
- ZNF204P (zinc finger protein 204, pseudogene)
- HPGD (15-hydroxyprostaglandin dehydrogenase)
- SLC5A1 (solute carrier family 5 member 1)
- HOOK1 (hook microtubule tethering protein 1)
- OR2A7 (olfactory receptor family 2 subfamily A member 7)
- AXIN2 (axin 2)
- SPON1 (spondin 1)
- UBXN10 (UBX domain protein 10)
- NDRG2 (NDRG family member 2)
- DACT2 (dishevelled binding antagonist of beta catenin 2)
- EPHX2 (epoxide hydrolase 2)
- MMP28 (matrix metallopeptidase 28)
- PLEKHG1 (pleckstrin homology and RhoGEF domain containing G1)
- OLFM4 (olfactomedin 4)
- CLIC5 (CLIC family member 5)
- SPARCL1 (SPARC like 1)
- PCK1 (phosphoenolpyruvate carboxykinase 1)
- CLRN3 (clarin 3)
- TPSAB1 (tryptase alpha/beta 1)
- FGFR2 (fibroblast growth factor receptor 2)
- SPOCK2 (SPARC (osteonectin), cwcv and kazal like domains proteoglycan 2)
- IL33 (interleukin 33)
- SH3BGRL2 (SH3 domain binding glutamate rich protein like 2)
- RASL12 (RAS like family 12)
- FAM110C (family with sequence similarity 110 member C)
- SLC22A3 (solute carrier family 22 member 3)
- PLA2G2A (phospholipase A2 group IIA)
- RAI2 (retinoic acid induced 2)
- MAOB (monoamine oxidase B)
- SMOC2 (SPARC related modular calcium binding 2)
- ENPEP (glutamyl aminopeptidase)
- CYP4F12 (cytochrome P450 family 4 subfamily F member 12)
- FAM13A (family with sequence similarity 13 member A)
- TFCP2L1 (transcription factor CP2 like 1)
